Organism: Rattus norvegicus
Source: Alliance of Genome Resources disease annotations
Evidence codes: IEA electronic annotation

Associated genes (1):
- Apoa5 (apolipoprotein A5): implicated via orthology, IEA based on APOA5 (Hsa)

Disease: hyperlipoproteinemia type IV
A hypertriglyceridemia disorder, often with autosomal dominant inheritance. It is characterized by the persistent elevations of plasma TRIGLYCERIDES, endogenously synthesized and contained predominantly in VERY-LOW-DENSITY LIPOPROTEINS (pre-beta lipoproteins). In contrast, the plasma CHOLESTEROL and PHOSPHOLIPIDS usually remain within normal limits.
Identifier: DOID:1172
Synonyms: carbohydrate inducible hyperlipemia; endogenous hyperlipidaemia; familial hyperlipoproteinemia type 4; Familial Type IV Hyperlipoproteinemia; Fredrickson type IV hyperlipoproteinemia; Fredrickson type IV lipidaemia
Parent terms: is a Hypertriglyceridemia; is a Hyperlipoproteinemias
